Organism: Mus musculus
Source: DIANA-TarBase v9

Targets supported by HITS-CLIP (9):
Ahcyl2 Cd200r1 Cpsf6 Dgkd F2rl2 Hjurp Sash3 Thap12 Vcp

microRNA: rco-miR171e
